AS2
Caenorhabditis elegans, WormBase anatomy annotations

Ventral cord motor neuron, innervates dorsal muscles, no ventral counterpart

Identifier: WBbt:0003924
Parent terms: is a ventral cord neuron; is a AS neuron

Genes expressed here (14):
- unc-62 (Homeobox protein unc-62): WBPaper00060123 | enriched, WBPaper00061651
- unc-55 (Nuclear hormone receptor unc-55): WBPaper00041941 | enriched, WBPaper00066550
- unc-8 (Degenerin unc-8): WBPaper00060815
- lin-39 (Homeobox protein lin-39): WBPaper00059042; WBPaper00060123; WBPaper00062521 | enriched, WBPaper00061651
- ceh-48 (One cut domain family member): WBPaper00060123 | enriched, WBPaper00066550
- exc-7 (RRM domain-containing protein): WBPaper00003609 | enriched, WBPaper00061651
- unc-3 (Transcription factor unc-3): WBPaper00059042 | enriched, WBPaper00061651
- ceh-13 (Homeobox protein ceh-13): WBPaper00060123 | enriched, WBPaper00066550
- unc-17 (Vesicular acetylcholine transporter unc-17): WBPaper00049020 | enriched, WBPaper00061651
- cho-1 (High-affinity choline transporter 1): WBPaper00049020 | enriched, WBPaper00061651
- ace-2 (Carboxylic ester hydrolase): WBPaper00049020
- coq-8 (Atypical kinase coq-8, mitochondrial): WBPaper00027036
- lin-41 (Protein lin-41): WBPaper00061922
- unc-53 (Adapter protein unc-53;Calponin-homology (CH) domain-containing protein): WBPaper00005353 | enriched, WBPaper00061651

Genes expressed here: WBPaper00060123 (19):
ceh-100, ceh-18, ceh-20, ceh-21, ceh-30, ceh-38, ceh-39, ceh-41, ceh-44, ceh-58, ceh-74, ceh-82, ceh-88, ceh-89, mab-5, nsy-7, unc-4, zag-1, zfh-2

Genes expressed here: enriched, WBPaper00061651 (59):
acr-14, acr-2, acs-2, aqp-2, C13A2.12, C26D10.6, cle-1, cmd-1, cpna-5, eat-6, elt-1, F13E9.11, F38B6.6, F43C9.2, F46C5.2, F53F8.6, frm-1, hil-2, his-24, his-62, K07C11.7, K09F6.10, K09F6.9, lep-5, lin-42,
linc-25, lntl-1, lron-14, mab-9, madd-4, mig-1, ND6, nlp-9, nlr-1, npr-2, nssp-78, rplp-0, rrn-3.1, sax-7, snt-1, spc-1, sup-1, T10B5.4, tba-1, tbb-2, tpan-1, tsp-7, twk-13, twk-30, twk-43,
twk-7, unc-44, unc-54, unc-70, unc-77, unc-80, ZK742.6, ZK757.2, zyx-1

Genes expressed here: enriched, WBPaper00061651; WBPaper00066550 (20):
- C08G9.1 (Activin_recp domain-containing protein)
- F22F1.2 (non-specific serine/threonine protein kinase)
- F28E10.1 (BZIP_Maf domain-containing protein;Flocculation protein FLO11-like;IF rod domain-containing protein;Muscle M-line assembly protein unc-89;Titin;Titin-like;Transposase)
- F47D12.3 (BTB/POZ domain-containing protein)
- F57A8.1 (Protein TSSC4)
- gbb-2 (Gamma-aminobutyric acid type B receptor subunit 2)
- gpd-2 (Glyceraldehyde-3-phosphate dehydrogenase 2)
- hecw-1 (E3 ubiquitin-protein ligase hecw-1)
- K09E4.4 (Alpha-N-acetylglucosaminidase)
- K09F6.13 (Nuclear receptor domain-containing protein)
- lfi-1 (Rootletin-like coiled-coil domain-containing protein)
- nlp-21 (Neuropeptide-Like Protein)
- odr-2 (Homolog of Odr-2 (Two);Protein quiver;Protein sleepless)
- oig-5 (Ig-like domain-containing protein)
- rab-3 (Ras-related protein Rab-3)
- rol-6 (Cuticle collagen rol-6)
- sng-1 (Synaptogyrin homolog 1)
- W05E10.5 (GATA zinc finger domain-containing protein 14-like)
- Y53F4B.45 (ncRNA)
- zzz-1 (G-protein coupled receptors family 1 profile domain-containing protein)

Genes expressed here: enriched, WBPaper00066550 (93):
- abts-3 (Bicarbonate transporter-like transmembrane domain-containing protein)
- aldo-1 (Fructose-bisphosphate aldolase 1)
- apl-1 (Amyloid-beta-like protein)
- C06E7.2 (uncharacterized protein)
- C08G5.7 (EGF-like domain-containing protein;GED domain-containing protein)
- C24H12.1 (F-box domain-containing protein)
- C50E3.6 (Ig-like domain-containing protein)
- C56G2.4 (uncharacterized protein)
- cab-1 (Protein cab-1)
- cah-2 (Putative carbonic anhydrase-like protein 2)
- cal-4 (EF-hand domain-containing protein)
- clip-1 (CAP-Gly domain-containing linker protein 1 homolog)
- cnnm-3 (Metal transporter cnnm-3)
- cwn-2 (Protein Wnt-2)
- dct-1 (NIP3 homolog)
- drn-1 (GTP-binding protein drn-1)
- dsh-1 (DiSHevelled related)
- E01G6.2 (uncharacterized protein)
- EGAP4.1 (uncharacterized protein)
- egl-44 (TEA domain-containing protein;Transcription enhancer factor-like protein egl-44)
- enol-1 (Enolase)
- F02E11.7 (Citrate-sodium symporter;MFS transporter;SLC36A1)
- F26F12.8 (uncharacterized protein)
- F32B4.5 (KCTD8/12/16 H1 domain-containing protein)
- F37A8.7 (ncRNA)
- F42A9.9 (Protein with signal anchor)
- F45D3.2 (Branchpoint-bridging protein;Homeobox domain-containing protein)
- F46A8.13 (ncRNA)
- F47F2.1 (cAMP-dependent protein kinase, catalytic subunit-like)
- F52A8.3 (uncharacterized protein)
- F56H9.2 (30S ribosomal protein S16;Venom peptide)
- fat-1 (Omega-3 fatty acid desaturase fat-1)
- fbxa-24 (DUF38 domain-containing protein)
- flcn-1 (Folliculin;Folliculin DENN domain-containing protein;UDENN FLCN/SMCR8-type domain-containing protein)
- flp-11 (SPLDEEDFAPESPLQ-amide)
- flp-18 (SVPGVLRF-amide 3)
- frpr-19 (G-protein coupled receptors family 1 profile domain-containing protein)
- glb-18 (Globin domain-containing protein)
- glb-22 (GLOBIN domain-containing protein;Globin domain-containing protein)
- gpd-3 (Glyceraldehyde-3-phosphate dehydrogenase 3)
- gtnt-48 (Glycosyltransferase family 92 protein)
- H01G02.3 (Activin_recp domain-containing protein)
- H23N18.5 (Venom protein)
- hil-1 (Histone H1.X)
- hsp-16.11 (Heat shock protein Hsp-16.1/Hsp-16.11)
- igcm-4 (receptor protein-tyrosine kinase)
- K03H6.5 (G-protein coupled receptors family 1 profile domain-containing protein)
- kel-8 (BACK domain-containing protein;BTB domain-containing protein;Kelch-like protein 8)
- lgc-33 (Neurotransmitter-gated ion-channel ligand-binding domain-containing protein)
- lgc-39 (Ligand-Gated ion Channel)
- M01H9.3 (uncharacterized protein)
- M03E7.1 (Major sperm protein)
- madd-2 (E3 ubiquitin-protein ligase TRIM9)
- mom-5 (Protein mom-5)
- msa-1 (uncharacterized protein)
- ncx-4 (Sodium/calcium exchanger membrane region domain-containing protein)
- nhr-19 (Nuclear hormone receptor family member nhr-19)
- npr-16 (G-protein coupled receptors family 1 profile domain-containing protein)
- npr-29 (putative G-protein coupled receptor npr-29)
- nrsn-1 (uncharacterized protein)
- nssp-11 (UPAR/Ly6 domain-containing protein)
- octr-1 (G-protein coupled receptors family 1 profile domain-containing protein)
- pacs-1 (Phosphofurin acidic cluster sorting protein 2)
- paf-2 (Platelet-activating factor acetylhydrolase homolog 2)
- par-1 (Serine/threonine-protein kinase par-1)
- pccb-1 (Propionyl-CoA carboxylase beta chain, mitochondrial)
- pck-1 (Phosphoenolpyruvate carboxykinase)
- pck-2 (Phosphoenolpyruvate carboxykinase)
- pfn-1 (Profilin-1)
- pzls-1 (PEHE domain-containing protein;TPX2 domain-containing protein)
- R12C12.10 (uncharacterized protein)
- rfc-1 (Replication factor C subunit 1)
- ric-4 (Synaptosomal-associated protein)
- rrc-1 (GTPase-activating protein rrc-1)
- saeg-1 (Suppressor of activated egl-4 protein 1)
- sbt-1 (Neuroendocrine protein 7B2)
- scpl-1 (CTD small phosphatase-like protein 1)
- scrm-2 (Phospholipid scramblase)
- shc-2 (SH2 domain-containing protein)
- sms-1 (Phosphatidylcholine:ceramide cholinephosphotransferase 1)
- snt-3 (C2 domain-containing protein)
- soem-1 (Protein soem-1)
- sre-23 (Serpentine Receptor, class E (Epsilon))
- T01G1.2 (uncharacterized protein)
- T19C4.5 (GLOBIN domain-containing protein)
- tbc-19 (TBC1 domain family member 2B)
- tnt-2 (Troponin T)
- tsct-1 (Protein tsct-1)
- tsp-8 (Tetraspanin)
- VM106R.1 (BTB domain-containing protein)
- Y72A10A.1 (F-box domain-containing protein;F-box/FBD/LRR-repeat protein;FBD domain-containing protein)
- ZC443.4 (DUF659 domain-containing protein)
- ZK1128.7 (SHSP domain-containing protein)
